WAY-298645
Homo sapiens, Probes & Drugs

Targets (11):
- RORC (RAR related orphan receptor C): biochemical pActivity 5.3
- PF3D7_1443900: biochemical pActivity 6.16
- NPSR1 (neuropeptide S receptor 1): biochemical pActivity 4.9
- ALOX12 (arachidonate 12-lipoxygenase, 12S type): biochemical pActivity 5.4
- CCR6 (C-C motif chemokine receptor 6): biochemical pActivity 4.8
- HTT (huntingtin): biochemical pActivity 5.45
- MAPT (microtubule associated protein tau): biochemical pActivity 4.45
- LMNA (lamin A/C): biochemical pActivity 5.0
- ALDH1A1 (aldehyde dehydrogenase 1 family member A1): biochemical pActivity 4.4
- CAWG_05553: cellular pActivity 5.93
- FTL (ferritin light chain): biochemical pActivity 4.65
